Organism: Xenopus tropicalis
Source: Gene Ontology annotations
Aspect: molecular function
Evidence codes: IBA biological aspect of ancestor; IEA electronic annotation; ISS sequence or structural similarity

Genes annotated directly (2):
- hemk2: enables, IBA
- dcph1 (damage control phosphatase 1): enables, ISS

Genes annotated directly: enables, IEA (36):
alkbh8, bud23, carnmt1, cskmt, hemk1, inmt, lcmt1, LOC100485096, LOC100496871, LOC100498610, LOC116412074, mettl14, mettl4, mettl5, ndufaf5, nnmt, nop2, nsun3, nsun4, pemt, pmt, pnmt, pnmt.2, pnmtl, setd3,
tmt1a, tmt1a.2, tpmt, trmt2a, trmt9b, trmt9bl, XB5811292, XB5821669, XB5846576, XB5885669, XB5945007

Shown not to apply (1):
- dcph1 : enables, ISS

Further genes annotated to more specific terms (127):
- LOC116406437 (SET and MYND domain-containing protein 5-like)
- as3mt.2
- atpsckmt (ATP synthase c subunit lysine N-methyltransferase)
- setd1b (SET domain containing 1B)
- trmt2b
- thumpd2 (THUMP domain containing 2)
- MGC75760 (uncharacterized protein MGC75760)
- pcmtd2 (protein-L-isoaspartate (D-aspartate) O-methyltransferase domain containing 2)
- mettl15
- setd4 (SET domain containing 4)
- trmt61a
- trmt1l
- prmt7
- setd7
- eef1akmt2
- zcchc4 (zinc finger CCHC-type containing 4)
- LOC100135405 (uncharacterized LOC100135405)
- nsun2
- comt (catechol-O-methyltransferase)
- ntmt2 (N-terminal Xaa-Pro-Lys N-methyltransferase 2)
- mettl9
- prmt6
- ehmt2 (euchromatic histone-lysine N-methyltransferase 2)
- gnmt (glycine N-methyltransferase)
- ezh2 (enhancer of zeste 2 polycomb repressive complex 2 subunit)
- kmt2a
- tgs1 (trimethylguanosine synthase 1)
- LOC116407067 (N-terminal Xaa-Pro-Lys N-methyltransferase 1-like)
- prmt1
- smyd3 (SET and MYND domain containing 3)
- gamt (guanidinoacetate N-methyltransferase)
- LOC100145493 (uncharacterized LOC100145493)
- antkmt
- dph5 (diphthamide biosynthesis 5)
- prmt3
- mettl1
- smyd2 (SET and MYND domain containing 2)
- XB5997770 (uncharacterized XB5997770)
- thumpd3 (THUMP domain containing 3)
- carm1
- etfbkmt
- eef1akmt1
- smyd1 (SET and MYND domain containing 1)
- dimt1
- ehmt1 (euchromatic histone-lysine N-methyltransferase 1)
- comt.2 (catechol-O-methyltransferase gene 2)
- kmt2c
- trmt10b
- nsun5
- LOC100496633
- nsd3 (nuclear receptor binding SET domain protein 3)
- tomt (transmembrane O-methyltransferase homolog)
- trdmt1
- asmt (acetylserotonin O-methyltransferase)
- eef1akmt3
- pcmtd1 (protein-L-isoaspartate (D-aspartate) O-methyltransferase domain containing 1)
- rnmt
- pcif1 (phosphorylated CTD interacting factor 1)
- mettl13
- kmt2b
- dot1l
- setdb1 (SET domain bifurcated 1)
- nsd2 (nuclear receptor binding SET domain protein 2)
- mettl6
- setd1a (SET domain containing 1A)
- mettl21a
- dnmt1
- setd6 (SET domain containing 6)
- mettl23
- ndufaf7 (NADH:ubiquinone oxidoreductase complex assembly factor 7)
- kmt5a
- as3mt
- coq3
- prmt9
- suv39h2 (suppressor of variegation 3-9 homolog 2)
- ezh1 (enhancer of zeste 1 polycomb repressive complex 2 subunit)
- dnmt3al (DNA (cytosine-5)-methyltransferase 3A like)
- ash1l (ash1 (absent, small, or homeotic)-like)
- mettl2a
- setd2 (SET domain containing 2)
- fbl (fibrillarin)
- pcmt1 (protein-L-isoaspartate (D-aspartate) O-methyltransferase)
- mettl16
- mettl25b
- trmt10a
- hnmt (histamine N-methyltransferase)
- XB5913776 (provisional ortholog of ATP synthase c subunit lysine N-methyltransferase)
- ftsj1
- trmt10c
- dnmt3a (DNA (cytosine-5-)-methyltransferase 3 alpha)
- suv39h1 (suppressor of variegation 3-9 homolog 1)
- fdxacb1 (ferredoxin-fold anticodon binding domain containing 1)
- ftsj3
- prmt2
- prmt8
- eef1akmt4
- prdm6 (PR domain 6)
- tarbp1 (TAR (HIV-1) RNA binding protein 1)
- prmt5
- trmt5
- tfb1m (transcription factor B1, mitochondrial)
- ntmt1 (N-terminal Xaa-Pro-Lys N-methyltransferase 1)
- setdb2 (SET domain bifurcated 2)
- trmt11
- trmt61b
- nsd1 (nuclear receptor binding SET domain protein 1)
- trmo
- kmt5c
- trmt1
- nsun6
- mrm2
- mettl18
- rrp8 (ribosomal RNA processing 8)
- carm1l
- gxylt1 (glucoside xylosyltransferase 1)
- tfb2m (transcription factor B2, mitochondrial)
- emg1
- vcpkmt
- mettl1-B
- smyd5 (SMYD family member 5)
- kmt5b
- LOC100498399 (catechol O-methyltransferase A)
- kmt2d
- icmt
- mettl3
- camkmt (calmodulin-lysine N-methyltransferase)
- eef2kmt

GO term: S-adenosylmethionine-dependent methyltransferase activity
Catalysis of the transfer of a methyl group from S-adenosyl-L-methionine to a substrate.
Identifier: GO:0008757
Synonyms: S-adenosyl methionine-dependent methyltransferase activity; SAM-dependent methyltransferase activity
Parent terms: is a methyltransferase activity
Child terms with annotated genes: phosphoethanolamine N-methyltransferase activity (1); phosphatidyl-N-methylethanolamine N-methyltransferase activity (1); DNA (cytosine-5-)-methyltransferase activity (4); phenylethanolamine N-methyltransferase activity (1); phosphatidylethanolamine N-methyltransferase activity (1); protein C-terminal S-isoprenylcysteine carboxyl O-methyltransferase activity (1); protein-L-isoaspartate (D-aspartate) O-methyltransferase activity (4); nicotinamide N-methyltransferase activity (1); thiopurine S-methyltransferase activity (1); mRNA methyltransferase activity (8); rRNA methyltransferase activity (17); S-adenosylmethionine-homocysteine S-methyltransferase activity (1); site-specific DNA-methyltransferase (adenine-specific) activity (1); polyprenyldihydroxybenzoate methyltransferase activity (2); catechol O-methyltransferase activity (5); arginine N-methyltransferase activity (12); lysine N-methyltransferase activity (47); tRNA (guanine) methyltransferase activity (13); tRNA (adenine) methyltransferase activity (4); tRNA (cytidine) methyltransferase activity (4); acetylserotonin O-methyltransferase activity (1); glycine N-methyltransferase activity (1); protein-L-histidine N-tele-methyltransferase activity (2); protein C-terminal leucine carboxyl O-methyltransferase activity (1); tRNA (uracil(54)-C5)-methyltransferase activity, S-adenosyl methionine-dependent (2); guanidinoacetate N-methyltransferase activity (1); carnosine N-methyltransferase activity (1); amine N-methyltransferase activity (1); arsenite methyltransferase activity (2); protein-glutamine N-methyltransferase activity (3); histamine N-methyltransferase activity (1); 3-demethylubiquinol 3-O-methyltransferase activity (2); RNA cap trimethylguanosine synthase activity (1); N-terminal protein N-methyltransferase activity (4); protein-L-histidine N-pros-methyltransferase activity (1); diphthine methyl ester synthase activity (1)
